microRNA set: phagocytosis, engulfment (GO:0006911)
Species: Homo sapiens
Database: miEAA, GO Annotations indirect mature

microRNAs (327):
hsa-let-7f-5p, hsa-miR-1-3p, hsa-miR-103b, hsa-miR-106a-5p, hsa-miR-106b-5p, hsa-miR-107, hsa-miR-1193, hsa-miR-1207-3p, hsa-miR-1225-3p, hsa-miR-1226-3p, hsa-miR-1226-5p, hsa-miR-1227-3p, hsa-miR-122b-3p, hsa-miR-1233-3p, hsa-miR-1233-5p, hsa-miR-124-3p, hsa-miR-1249-3p, hsa-miR-1249-5p, hsa-miR-125a-5p, hsa-miR-1273h-5p, hsa-miR-1277-5p, hsa-miR-128-3p, hsa-miR-1294, hsa-miR-1296-5p, hsa-miR-1304-5p,
hsa-miR-1305, hsa-miR-130a-3p, hsa-miR-130b-3p, hsa-miR-1321, hsa-miR-1323, hsa-miR-133a-3p, hsa-miR-133b, hsa-miR-1343-5p, hsa-miR-137-3p, hsa-miR-142-3p, hsa-miR-1468-3p, hsa-miR-146a-5p, hsa-miR-148b-3p, hsa-miR-149-3p, hsa-miR-149-5p, hsa-miR-150-5p, hsa-miR-153-3p, hsa-miR-155-5p, hsa-miR-15a-5p, hsa-miR-15b-3p, hsa-miR-15b-5p, hsa-miR-16-5p, hsa-miR-17-5p, hsa-miR-181a-5p, hsa-miR-1827,
hsa-miR-183-5p, hsa-miR-185-5p, hsa-miR-186-3p, hsa-miR-18a-5p, hsa-miR-190a-3p, hsa-miR-1910-3p, hsa-miR-192-5p, hsa-miR-193b-3p, hsa-miR-195-5p, hsa-miR-197-3p, hsa-miR-199a-5p, hsa-miR-19a-3p, hsa-miR-19b-3p, hsa-miR-204-5p, hsa-miR-208a-3p, hsa-miR-208b-3p, hsa-miR-20a-3p, hsa-miR-20a-5p, hsa-miR-20b-5p, hsa-miR-21-3p, hsa-miR-215-5p, hsa-miR-216a-5p, hsa-miR-218-5p, hsa-miR-219b-3p, hsa-miR-224-5p,
hsa-miR-24-3p, hsa-miR-2467-3p, hsa-miR-25-3p, hsa-miR-26b-5p, hsa-miR-27a-3p, hsa-miR-27b-3p, hsa-miR-296-3p, hsa-miR-29a-3p, hsa-miR-29b-3p, hsa-miR-29c-3p, hsa-miR-301a-3p, hsa-miR-301b-3p, hsa-miR-302a-3p, hsa-miR-302b-3p, hsa-miR-302c-3p, hsa-miR-302d-3p, hsa-miR-302e, hsa-miR-302f, hsa-miR-3065-5p, hsa-miR-30b-3p, hsa-miR-30c-1-3p, hsa-miR-30c-2-3p, hsa-miR-30c-5p, hsa-miR-31-5p, hsa-miR-3116,
hsa-miR-3122, hsa-miR-3126-5p, hsa-miR-3136-3p, hsa-miR-3150a-3p, hsa-miR-3151-3p, hsa-miR-3175, hsa-miR-3187-3p, hsa-miR-3190-5p, hsa-miR-3192-3p, hsa-miR-3192-5p, hsa-miR-3194-3p, hsa-miR-3197, hsa-miR-32-5p, hsa-miR-3200-3p, hsa-miR-323b-5p, hsa-miR-324-3p, hsa-miR-330-3p, hsa-miR-331-3p, hsa-miR-335-5p, hsa-miR-338-3p, hsa-miR-340-5p, hsa-miR-342-5p, hsa-miR-3606-5p, hsa-miR-3613-3p, hsa-miR-3616-3p,
hsa-miR-363-3p, hsa-miR-3650, hsa-miR-3658, hsa-miR-3666, hsa-miR-367-3p, hsa-miR-3685, hsa-miR-3689a-3p, hsa-miR-3689b-3p, hsa-miR-3689c, hsa-miR-3689d, hsa-miR-370-5p, hsa-miR-371b-5p, hsa-miR-372-3p, hsa-miR-373-3p, hsa-miR-373-5p, hsa-miR-375-3p, hsa-miR-377-3p, hsa-miR-377-5p, hsa-miR-384, hsa-miR-3913-5p, hsa-miR-3914, hsa-miR-3929, hsa-miR-410-5p, hsa-miR-424-5p, hsa-miR-4257,
hsa-miR-4267, hsa-miR-4284, hsa-miR-4295, hsa-miR-4310, hsa-miR-4316, hsa-miR-4329, hsa-miR-4432, hsa-miR-4438, hsa-miR-4453, hsa-miR-4455, hsa-miR-4478, hsa-miR-448, hsa-miR-4481, hsa-miR-4484, hsa-miR-4495, hsa-miR-450a-1-3p, hsa-miR-4510, hsa-miR-4512, hsa-miR-4517, hsa-miR-4524a-3p, hsa-miR-4529-5p, hsa-miR-4533, hsa-miR-4538, hsa-miR-454-3p, hsa-miR-455-3p,
hsa-miR-455-5p, hsa-miR-4649-3p, hsa-miR-4664-5p, hsa-miR-4668-5p, hsa-miR-4688, hsa-miR-4699-3p, hsa-miR-4721, hsa-miR-4722-5p, hsa-miR-4728-5p, hsa-miR-4731-5p, hsa-miR-4739, hsa-miR-4740-3p, hsa-miR-4745-5p, hsa-miR-4747-5p, hsa-miR-4756-5p, hsa-miR-4762-3p, hsa-miR-4768-3p, hsa-miR-484, hsa-miR-486-3p, hsa-miR-490-3p, hsa-miR-491-5p, hsa-miR-494-3p, hsa-miR-494-5p, hsa-miR-497-5p, hsa-miR-499a-5p,
hsa-miR-5008-5p, hsa-miR-5011-5p, hsa-miR-510-3p, hsa-miR-512-3p, hsa-miR-518a-5p, hsa-miR-5196-5p, hsa-miR-519a-3p, hsa-miR-519b-3p, hsa-miR-519c-3p, hsa-miR-519d-3p, hsa-miR-520a-3p, hsa-miR-520b-3p, hsa-miR-520c-3p, hsa-miR-520d-3p, hsa-miR-520e-3p, hsa-miR-520g-3p, hsa-miR-520h, hsa-miR-526b-3p, hsa-miR-527, hsa-miR-545-3p, hsa-miR-548aj-5p, hsa-miR-548an, hsa-miR-548aw, hsa-miR-548az-5p, hsa-miR-548f-5p,
hsa-miR-548g-5p, hsa-miR-548o-3p, hsa-miR-548t-5p, hsa-miR-548x-5p, hsa-miR-550b-2-5p, hsa-miR-551b-5p, hsa-miR-5571-3p, hsa-miR-558, hsa-miR-5589-5p, hsa-miR-5691, hsa-miR-574-5p, hsa-miR-584-3p, hsa-miR-603, hsa-miR-608, hsa-miR-6086, hsa-miR-6125, hsa-miR-6127, hsa-miR-6129, hsa-miR-6130, hsa-miR-6133, hsa-miR-6134, hsa-miR-616-5p, hsa-miR-627-3p, hsa-miR-6499-3p, hsa-miR-6507-5p,
hsa-miR-6511a-5p, hsa-miR-6513-5p, hsa-miR-6516-3p, hsa-miR-6516-5p, hsa-miR-659-3p, hsa-miR-661, hsa-miR-665, hsa-miR-671-5p, hsa-miR-6728-3p, hsa-miR-6732-5p, hsa-miR-6734-5p, hsa-miR-6736-3p, hsa-miR-6743-5p, hsa-miR-6746-5p, hsa-miR-6752-5p, hsa-miR-6763-5p, hsa-miR-6765-5p, hsa-miR-6778-5p, hsa-miR-6779-5p, hsa-miR-6780a-5p, hsa-miR-6785-5p, hsa-miR-6788-5p, hsa-miR-6793-3p, hsa-miR-6797-5p, hsa-miR-6799-5p,
hsa-miR-6805-3p, hsa-miR-6807-5p, hsa-miR-6808-5p, hsa-miR-6813-3p, hsa-miR-6814-5p, hsa-miR-6818-5p, hsa-miR-6821-5p, hsa-miR-6825-5p, hsa-miR-6828-3p, hsa-miR-6834-5p, hsa-miR-6838-5p, hsa-miR-6842-5p, hsa-miR-6851-5p, hsa-miR-6867-5p, hsa-miR-6871-5p, hsa-miR-6872-3p, hsa-miR-6875-5p, hsa-miR-6878-5p, hsa-miR-6880-5p, hsa-miR-6883-5p, hsa-miR-6890-3p, hsa-miR-6893-5p, hsa-miR-7106-5p, hsa-miR-7108-3p, hsa-miR-7110-5p,
hsa-miR-7151-3p, hsa-miR-7155-3p, hsa-miR-7157-5p, hsa-miR-7160-5p, hsa-miR-767-3p, hsa-miR-7847-3p, hsa-miR-7851-3p, hsa-miR-7975, hsa-miR-7977, hsa-miR-8063, hsa-miR-8064, hsa-miR-8070, hsa-miR-8080, hsa-miR-8087, hsa-miR-8485, hsa-miR-877-3p, hsa-miR-887-5p, hsa-miR-9-5p, hsa-miR-92a-2-5p, hsa-miR-92a-3p, hsa-miR-92b-3p, hsa-miR-93-3p, hsa-miR-93-5p, hsa-miR-939-5p, hsa-miR-940,
hsa-miR-944, hsa-miR-9500
